Organism: Canis lupus familiaris
Source: Gene Ontology annotations
Aspect: biological process
Evidence codes: IBA biological aspect of ancestor; IEA electronic annotation

Genes annotated directly (3):
- TNNT2 (troponin T2, cardiac type): involved in, IEA
- MYH7 (myosin heavy chain 7): involved in, IBA; IEA
- MYH8 (myosin heavy chain 8): involved in, IEA

GO term: muscle filament sliding
The sliding of actin thin filaments and myosin thick filaments past each other in muscle contraction. This involves a process of interaction of myosin located on a thick filament with actin located on a thin filament. During this process ATP is split and forces are generated.
Identifier: GO:0030049
Parent terms: is a actin-myosin filament sliding; part of muscle contraction
